GO term: Gtr1-Gtr2 GTPase complex
Species: Canis lupus familiaris
Database: Gene Ontology annotations
Description: A heterodimer GTPase complex. In S. cerevisiae, this complex contains Gtr1p and Gtr2p proteins.
Identifier: GO:1990131
Parent terms: is a GTPase complex
Aspect: cellular component
Evidence codes: IBA biological aspect of ancestor; IEA electronic annotation

Genes annotated directly: part of, IBA; IEA (4):
- RRAGA (Ras related GTP binding A)
- RRAGB (Ras related GTP binding B)
- RRAGC (Ras related GTP binding C)
- RRAGD (Ras related GTP binding D)
